# mitochondrial citrate transmembrane transport

Organism: Bos taurus
Source: Gene Ontology annotations
Aspect: biological process
Evidence codes: IBA biological aspect of ancestor; IDA direct assay

The directed movement of citrate, 2-hydroxy-1,2,3-propanetricarboxylate, into or out of a mitochondrial matrix.

Genes annotated directly (1):
- SLC25A1 (solute carrier family 25 member 1): involved in, IDA PMID:2549027; IDA PMID:2729553; IBA

Identifier: GO:0006843
Parent terms: is a citrate transport; is a mitochondrial tricarboxylic acid transmembrane transport
